# AGGACCU

Organism: Mus musculus
Source: miEAA, miRBase Seed family mature

microRNAs (1):
mmu-miR-6962-5p
